# Cytidyltransferase-like domain

Organism: Homo sapiens
Source: Harmonizome dataset InterPro Predicted Protein Domain Annotations
Set type: protein domain
Association: protein-protein domain associations by sequence similarity to domain signatures
Measurement: association by computational motif search

Genes (7):
NMNAT1, PCYT2, NMNAT2, NMNAT3, PCYT1B, PCYT1A, COASY

Link: https://www.ebi.ac.uk/interpro/entry/IPR004821
